Maple Syrup Urine Disease
Homo sapiens, DisGeNET, all sources

UMLS: C0024776
Class: Disease or Syndrome

Score 0.3 or more (6):
DBT BCKDHA BCKDHB BCAT2 PPM1K DLD

Score below 0.1, mostly text-mined (18):
- ARID4B (AT-rich interaction domain 4B)
- BDNF (brain derived neurotrophic factor)
- CTSD (cathepsin D)
- F2 (coagulation factor II, thrombin)
- GLI2 (GLI family zinc finger 2)
- GPR4 (G protein-coupled receptor 4)
- IL1B (interleukin 1 beta)
- MEA1 (male-enhanced antigen 1)
- MECP2 (methyl-CpG binding protein 2)
- NBN (nibrin)
- NME1 (NME/NM23 nucleoside diphosphate kinase 1)
- PAH (phenylalanine hydroxylase)
- SERPINE1 (serpin family E member 1)
- SPN (sialophorin)
- UMOD (uromodulin)
- MKRN3 (makorin ring finger protein 3)
- CACNA2D2 (calcium voltage-gated channel auxiliary subunit alpha2delta 2)
- TNS3 (tensin 3)
